# combined oxidative phosphorylation deficiency 38

Organism: Danio rerio
Source: Alliance of Genome Resources disease annotations
Evidence codes: IEA electronic annotation

A combined oxidative phosphorylation deficiency that has material basis in homozygous or compound heterozygous mutation in the MRPS14 gene on chromosome 1q25.1.

Associated genes (1):
- mrps14 (mitochondrial ribosomal protein S14): implicated via orthology, IEA based on MRPS14 (Hsa)

Identifier: DOID:0111466
Synonyms: COXPD38; MRPS14-related condition
Parent terms: is a autosomal recessive disease; is a combined oxidative phosphorylation deficiency
